# PMC8712938-DataSheet 1.docx-0-KMT2B KMT2B

Organism: Homo sapiens
Source: Enrichr library Rummagene transcription factors
Set type: gene sets mined from supplementary tables of open-access papers
Resource: https://rummagene.com/

Genes (53):
BORCS8-MEF2B KMT2C KMT2D KNSTRN KRAS LATS1 LATS2 LGALS9 LGALS9B LGALS9C LGMN LIG1 LIG3 LMO1 LNPEP LRP1B LTK LYN LZTR1 MAF MAGI2 MALT1 MAP2K1 MAP2K2 MAP2K4
MAP3K1 MAP3K13 MAP3K14 MAPK1 MAPK3 MAPKAP1 MAX MCL1 MDC1 MDM2 MDM4 MED12 MEF2B MEN1 MERTK MET MGA MICA MICB MITF MKNK1 MLH1 MLH3 MPL MRE11
MSH2 MSH3 MSH6

Study: PMC8712938
